# cellular response to cadmium ion (GO:0071276)

Organism: Mus musculus
Source: miEAA, GO Annotations indirect mature

microRNAs (58):
mmu-miR-1187 mmu-miR-467f mmu-miR-3572-3p mmu-miR-466d-3p mmu-miR-466i-5p mmu-miR-26a-5p mmu-miR-149-5p mmu-miR-155-5p mmu-miR-136-5p mmu-miR-143-3p mmu-miR-1955-3p mmu-miR-30c-5p mmu-miR-709 mmu-miR-182-5p mmu-miR-200b-3p mmu-miR-466p-5p mmu-miR-24-3p mmu-miR-124-3p mmu-miR-138-5p mmu-miR-150-5p mmu-miR-214-3p mmu-miR-212-3p mmu-miR-203-3p mmu-miR-132-3p mmu-miR-466d-5p
mmu-miR-122-5p mmu-miR-16-5p mmu-miR-30a-5p mmu-miR-466e-5p mmu-miR-199a-3p mmu-miR-29b-3p mmu-miR-125b-5p mmu-miR-378a-3p mmu-miR-466e-3p mmu-miR-7b-5p mmu-miR-101a-3p mmu-miR-669m-3p mmu-miR-340-5p mmu-miR-3088-3p mmu-miR-320-3p mmu-miR-5101 mmu-miR-200c-3p mmu-miR-297b-3p mmu-miR-29b-1-5p mmu-miR-129-5p mmu-miR-467g mmu-let-7b-5p mmu-miR-204-5p mmu-miR-466l-5p mmu-miR-134-5p
mmu-miR-466a-3p mmu-miR-342-5p mmu-miR-466n-3p mmu-miR-15a-5p mmu-miR-433-3p mmu-miR-21a-5p mmu-miR-466k mmu-miR-466a-5p
